GO term: (2S)-2-aminobutanoate:2-oxoglutarate transaminase activity
Species: Sus scrofa
Database: Gene Ontology annotations
Description: Catalysis of the reaction: (2S)-2-aminobutanoate + 2-oxoglutarate = 2-oxobutanoate + L-glutamate.
Identifier: GO:0120554
Synonyms: 2-aminobutanoate transaminase activity
Parent terms: is a transaminase activity
Aspect: molecular function
Evidence codes: IEA electronic annotation; ISS sequence or structural similarity

Genes annotated directly (1):
- GOT1 (glutamic-oxaloacetic transaminase 1): enables, ISS; IEA
